Organism: Danio rerio
Source: FishEnrichr library KEGG 2019
Set type: genes taking part in a curated pathway

Genes (40):
- retsat.2 (retinol saturase, tandem duplicate 2)
- si:dkey-221h15.4 (si:dkey-221h15.4)
- dhrs3b (dehydrogenase/reductase 3b)
- cyp3a65 (cytochrome P450, family 3, subfamily A, polypeptide 65)
- rdh5 (retinol dehydrogenase 5 (11-cis/9-cis))
- ugt5g1 (UDP glucuronosyltransferase 5 family, polypeptide G1)
- cyp27c1 (cytochrome P450 family 27 subfamily C member 1)
- rdh10b (retinol dehydrogenase 10b)
- lrata (lecithin retinol acyltransferase a)
- cyp26c1 (cytochrome P450 family 26 subfamily C member 1)
- retsatl (retinol saturase (all-trans-retinol 13,14-reductase) like)
- cyp1a (cytochrome P450, family 1, subfamily A)
- ugt2a2 (UDP glucuronosyltransferase 2 family, polypeptide A2)
- rdh10a (retinol dehydrogenase 10a)
- aox5 (aldehyde oxidase 5)
- cyp26b1 (cytochrome P450 family 26 subfamily B member 1)
- bco1l (beta-carotene oxygenase 1, like)
- aox6 (aldehyde oxidase 6)
- sdr16c5a (short chain dehydrogenase/reductase family 16C, member 5a)
- ugt1ab (UDP glucuronosyltransferase 1 family a, b)
- si:ch1073-13h15.3 (si:ch1073-13h15.3)
- rpe65a (retinoid isomerohydrolase RPE65 a)
- adh5 (alcohol dehydrogenase 5)
- ugt1a1 (UDP glucuronosyltransferase 1 family, polypeptide A1)
- cyp26a1 (cytochrome P450 family 26 subfamily A member 1)
- dhrs4 (dehydrogenase/reductase 4)
- zgc:109982 (zgc:109982)
- sdr16c5b (short chain dehydrogenase/reductase family 16C, member 5b)
- zmp:0000001048 (zmp:0000001048)
- dgat1a (diacylglycerol O-acyltransferase 1a)
- rpe65c (retinoid isomerohydrolase RPE65 c)
- pnpla4 (patatin-like phospholipase domain containing 4)
- aldh1a2 (aldehyde dehydrogenase 1 family, member A2)
- retsat.1 (retinol saturase, tandem duplicate 1)
- bco1 (beta-carotene oxygenase 1)
- rdh12 (retinol dehydrogenase 12)
- rdh8a (retinol dehydrogenase 8a)
- ugt2a1 (UDP glucuronosyltransferase 2 family, polypeptide A1)
- lratb.1 (lecithin retinol acyltransferase b, tandem duplicate 1)
- rdh8b (retinol dehydrogenase 8b)

Set: Retinol metabolism
